Organism: Rattus norvegicus
Source: Rat Genome Database disease ontology annotations (part 1 of 2)
Evidence codes: ISO sequence orthology

Genes annotated directly (981):
- Rttn: ISO from ClinVar PMID:28492532
- Rad21: ISO from ClinVar PMID:25741868
- Eef1b2 (eukaryotic translation elongation factor 1 beta 2): ISO from ClinVar PMID:25741868
- Tctn1: ISO from ClinVar PMID:25741868
- Tbx1: ISO from ClinVar PMID:16199547
- Tgfbr2: ISO from ClinVar PMID:16928994
- Kcnb2 (potassium voltage-gated channel subfamily B member 2): ISO from ClinVar PMID:25741868
- Hace1: ISO from ClinVar PMID:25741868
- Mettl23: ISO from ClinVar PMID:25741868
- Satb1: ISO from ClinVar PMID:25741868
- mt-Nd2: ISO from ClinVar PMID:28027978
- Mboat7: ISO from ClinVar PMID:25741868
- Arcn1: ISO from ClinVar PMID:25741868
- Cacna1c: ISO from ClinVar PMID:23861362
- Loxhd1: ISO from ClinVar PMID:24033266
- Brsk2: ISO from ClinVar PMID:25741868
- Rras2 (RAS related 2): ISO from ClinVar PMID:25741868
- Msh6: ISO from ClinVar PMID:15483016
- Nedd4l: ISO from ClinVar PMID:25741868
- Kif7: ISO from ClinVar PMID:16199547
- Slc35a2: ISO from ClinVar PMID:25741868
- Kcna1: ISO from ClinVar PMID:20301785
- Braf: ISO from ClinVar PMID:11313766
- Syn1: ISO from ClinVar PMID:25741868
- Eif2b3: ISO from ClinVar PMID:25741868
- Pura: ISO from ClinVar PMID:25439098
- Aaas: ISO from ClinVar PMID:11159947
- Slc2a1: ISO from CTD PMID:10980529; ISO from ClinVar PMID:10980529
- Atpaf2 (ATP synthase mitochondrial F1 complex assembly factor 2): ISO from ClinVar PMID:16199547
- Sting1: ISO from ClinVar PMID:25741868
- Cln5: ISO from ClinVar PMID:18414213
- Fra10ac1: ISO from ClinVar PMID:25741868
- Arsl: ISO from ClinVar PMID:12567415
- Kcnma1 (potassium calcium-activated channel subfamily M alpha 1): ISO from ClinVar PMID:25741868
- Spred1: ISO from ClinVar PMID:25741868
- Foxp2: ISO from ClinVar PMID:27572252
- Ndst1: ISO from ClinVar PMID:25125150
- Gjc2: ISO from ClinVar PMID:25741868
- Camk2b: ISO from ClinVar PMID:25741868
- Trmu: ISO from ClinVar PMID:19732863
- Foxl2: ISO from ClinVar PMID:16283882
- Cacna1h: ISO from ClinVar PMID:25741868
- Pank2: ISO from ClinVar PMID:11479594
- Zfp26: ISO from ClinVar PMID:25741868
- Tnrc6b: ISO from ClinVar PMID:25741868
- Gabrb2: ISO from ClinVar PMID:25741868
- Arhgef9: ISO from ClinVar PMID:17893116
- Naa10: ISO from ClinVar PMID:25741868
- Mtor: ISO from ClinVar PMID:23636326
- Cplane1: ISO from ClinVar PMID:16199547
- Tcf12: ISO from ClinVar PMID:25741868
- Dars2: ISO from ClinVar PMID:17384640
- Thg1l: ISO from ClinVar PMID:25741868
- Adk: ISO from ClinVar PMID:25741868
- Cdk13: ISO from ClinVar PMID:25741868
- Kcnd1: ISO from ClinVar PMID:25741868
- Mtfmt (mitochondrial methionyl-tRNA formyltransferase): ISO from ClinVar PMID:21907147
- Pik3cd: ISO from ClinVar PMID:25741868
- Kras: ISO from ClinVar PMID:16474405
- Lama2 (laminin subunit alpha 2): ISO from ClinVar PMID:25741868
- Zfp142 (zinc finger protein 142): ISO from ClinVar PMID:25741868
- Scn1b: ISO from ClinVar PMID:19710327
- Ppfia3: ISO from ClinVar PMID:25741868
- Acad8: ISO from ClinVar PMID:25741868
- Ercc8: ISO from ClinVar PMID:19894250
- Col4a4: ISO from ClinVar PMID:25741868
- Vac14: ISO from ClinVar PMID:25741868
- Sart3: ISO from ClinVar PMID:37296101
- Igf1r: ISO from ClinVar PMID:22309212
- Slc30a9 (solute carrier family 30 member 9): ISO from ClinVar PMID:25741868
- Tspear (thrombospondin-type laminin G domain and EAR repeats): ISO from ClinVar PMID:24033266
- Alg1: ISO from ClinVar PMID:25741868
- Hibch (3-hydroxyisobutyryl-CoA hydrolase): ISO from ClinVar PMID:17160907
- Spen: ISO from ClinVar PMID:25741868
- Lrp2: ISO from CTD PMID:17632512; ISO from ClinVar PMID:25158045
- Acads: ISO from ClinVar PMID:14506246
- Cbs: ISO from ClinVar PMID:25741868
- Clcn3: ISO from ClinVar PMID:24033266
- Ctnnb1 (catenin beta 1): ISO from ClinVar PMID:22142829
- Lonp1: ISO from ClinVar PMID:25741868
- Rtn4ip1: ISO from ClinVar PMID:25741868
- Ago1: ISO from ClinVar PMID:25741868
- Pomt1: ISO from ClinVar PMID:23894383
- Echs1: ISO from ClinVar PMID:25741868
- Trps1: ISO from ClinVar PMID:11112658
- Abcc8: ISO from ClinVar PMID:25741868
- Acta2: ISO from ClinVar PMID:15138499
- Bckdhb: ISO from ClinVar PMID:25741868
- Lrrc7: ISO from ClinVar PMID:39256359
- Ash1l: ISO from ClinVar PMID:25741868
- Fgfr3: ISO from ClinVar PMID:10053006
- Cep290 (centrosomal protein 290): ISO from ClinVar PMID:16682970
- Kcnj1: ISO from ClinVar PMID:10611379
- Atn1: ISO from ClinVar PMID:25741868
- Pogz: ISO from ClinVar PMID:21518873
- Lztr1: ISO from ClinVar PMID:24362817
- Ogdhl: ISO from ClinVar PMID:25741868
- F8: ISO from ClinVar PMID:25741868
- Flt4 (Fms related receptor tyrosine kinase 4): ISO from ClinVar PMID:19002718
- Ptch1: ISO from ClinVar PMID:25637381
- Dennd5a: ISO from ClinVar PMID:28492532
- Bckdk: ISO from ClinVar PMID:25741868
- Alg13: ISO from ClinVar PMID:33734437
- Clcn1: ISO from ClinVar PMID:23152584
- Pnpla1: ISO from ClinVar PMID:25741868
- Tpp1: ISO from ClinVar PMID:18283468
- Amer1: ISO from ClinVar PMID:19079258
- Zfp536: ISO from ClinVar PMID:25741868
- Kcna3 (potassium voltage-gated channel subfamily A member 3): ISO from ClinVar PMID:25741868
- Alg3: ISO from ClinVar PMID:25741868
- Upb1: ISO from ClinVar PMID:28492532
- Nf1 (neurofibromin 1): ISO from ClinVar PMID:10336779
- Pnpo: ISO from ClinVar PMID:15772097
- Plaa: ISO from ClinVar PMID:16199547
- Creld1: ISO from ClinVar PMID:25741868
- Map1b: ISO from ClinVar PMID:25741868
- Chrna2: ISO from ClinVar PMID:28492532
- Satb2: ISO from ClinVar PMID:17377962
- Mpzl2: ISO from ClinVar PMID:25741868
- Gfm2: ISO from ClinVar PMID:25741868
- Hdac2: ISO from ClinVar PMID:11302704
- As3mt: ISO from CTD PMID:28235556
- Bcl11b (BCL11 transcription factor B): ISO from ClinVar PMID:25741868
- Cradd: ISO from ClinVar PMID:25741868
- Ppt1: ISO from ClinVar PMID:10191107
- Hbb-b1: ISO from ClinVar PMID:11830454
- Afg2a: ISO from ClinVar PMID:25741868
- Nono: ISO from ClinVar PMID:25741868; ISO PMID:36653413
- Wdr44: ISO from ClinVar PMID:25741868
- Sptbn1: ISO from ClinVar PMID:25741868
- Atp7a: ISO from ClinVar PMID:18414213
- Mapk8ip3: ISO from ClinVar PMID:25741868
- Tsen15: ISO from ClinVar PMID:25741868
- Aff4: ISO from ClinVar PMID:25730767
- Kdm2b: ISO from ClinVar PMID:25741868
- Vps13d: ISO from ClinVar PMID:24776741
- Atp6v0a1 (ATPase H+ transporting V0 subunit a1): ISO from ClinVar PMID:25741868
- Pigo: ISO from ClinVar PMID:22683086
- Dock7: ISO from ClinVar PMID:17576681
- Ret: ISO from ClinVar PMID:24336963
- Ids (iduronate 2-sulfatase): ISO from ClinVar PMID:11858372
- Kat14 (lysine acetyltransferase 14): ISO from ClinVar PMID:26539891
- Wdr62: ISO from ClinVar PMID:18414213
- Lifr: ISO from ClinVar PMID:30311386
- Atp2b3: ISO from ClinVar PMID:25741868
- Ngly1: ISO from ClinVar PMID:16199547
- Sp9: ISO from ClinVar PMID:25741868
- Grm7: ISO from ClinVar PMID:25741868
- Adnp (activity-dependent neuroprotector homeobox): ISO from ClinVar PMID:24531329
- Arid2: ISO from ClinVar PMID:25741868
- Tubb2b: ISO from ClinVar PMID:18414213
- Sema6b: ISO from ClinVar PMID:25741868
- Unc80: ISO from ClinVar PMID:25741868
- Zfp292: ISO from ClinVar PMID:25741868
- Fasn: ISO from ClinVar PMID:25741868
- Nog: ISO from ClinVar PMID:16532400
- Cyp11b3 (cytochrome P450, family 11, subfamily b, polypeptide 3): ISO from ClinVar PMID:12788848
- Tp53rka: ISO from ClinVar PMID:25741868
- Arfgef1: ISO from ClinVar PMID:25741868
- Myt1l: ISO from ClinVar PMID:25741868
- mt-Nd5: ISO from ClinVar PMID:28027978
- Fktn: ISO from ClinVar PMID:10545611
- Actg1: ISO from ClinVar PMID:25741868
- Morc2: ISO from ClinVar PMID:25741868
- Slc12a3 (solute carrier family 12 member 3): ISO from ClinVar PMID:12112667
- Cacna1a: ISO from ClinVar PMID:10371528
- Nfib: ISO from ClinVar PMID:25741868
- Prkacb: ISO from ClinVar PMID:25741868
- Myh14: ISO from ClinVar PMID:25741868
- Hsd17b10: ISO from ClinVar PMID:28492532
- Itpr1: ISO from ClinVar PMID:10664581
- Cacna1g: ISO from ClinVar PMID:25741868
- Asl: ISO from ClinVar PMID:11747432; ISO from ClinVar PMID:12384776
- Pus7: ISO from ClinVar PMID:25741868
- mt-Co3: ISO from ClinVar PMID:28027978
- Smarce1: ISO from ClinVar PMID:23929686
- Comp: ISO from ClinVar PMID:25741868
- Abca2: ISO from ClinVar PMID:25741868
- Nbea: ISO from ClinVar PMID:25741868
- Slc39a8: ISO from ClinVar PMID:25741868
- Nckap1: ISO from ClinVar PMID:25741875
- Sox4: ISO from ClinVar PMID:25741868
- Nmnat1: ISO from ClinVar PMID:20301475
- Mcub: ISO from ClinVar PMID:25741868
- Prmt7 (protein arginine methyltransferase 7): ISO from ClinVar PMID:25741868
- Commd8: ISO from ClinVar PMID:25741868
- Rnaseh2a: ISO from ClinVar PMID:21454563
- Ppp3ca: ISO from ClinVar PMID:25741868
- Gabbr1: ISO from ClinVar PMID:25741868
- Tmprss3: ISO from ClinVar PMID:11907649
- Dym: ISO from ClinVar PMID:12491225
- Ppp2r5c: ISO from ClinVar PMID:25741868
- Sucla2: ISO from ClinVar PMID:25741868
- Thrb: ISO from ClinVar PMID:25741868
- Atad3a: ISO from ClinVar PMID:25741868
- Cacna1e: ISO from ClinVar PMID:17660294
- Chrnb1: ISO from ClinVar PMID:17576681
- Gdi1: ISO from ClinVar PMID:25741868
- Smpd1: ISO from ClinVar PMID:28492532
- Kcna2: ISO from ClinVar PMID:25741868
- Snx14: ISO from ClinVar PMID:25439728
- Ttc19 (tetratricopeptide repeat domain 19): ISO from ClinVar PMID:25741868
- G6pd: ISO from ClinVar PMID:10221015
- Nhlrc1: ISO from ClinVar PMID:12958597
- Ank2: ISO from ClinVar PMID:25741868
- Kdm4b: ISO from ClinVar PMID:25741868
- Ppm1d: ISO from ClinVar PMID:25741868
- Slc5a6: ISO from ClinVar PMID:25741868
- Grik2: ISO from ClinVar PMID:25741868
- Ptpn11: ISO from ClinVar PMID:11704759
- Npc1: ISO from ClinVar PMID:10521290
- Ankrd11 (ankyrin repeat domain 11): ISO from ClinVar PMID:21782149
- Vldlr: ISO from ClinVar PMID:25741868
- Polr3b: ISO from ClinVar PMID:22036172
- Trio: ISO from ClinVar PMID:10652265
- Vps4a: ISO from ClinVar PMID:25741868
- Fbxw11 (F-box and WD repeat domain containing 11): ISO from ClinVar PMID:25741868
- Dchs1 (dachsous cadherin-related 1): ISO from ClinVar PMID:25741868
- Wdfy3: ISO from ClinVar PMID:25741868
- Pik3ca: ISO from ClinVar PMID:15016963
- Kif2a: ISO from ClinVar PMID:25741868
- Cc2d1a: ISO from ClinVar PMID:25741868
- Kiaa0586: ISO from ClinVar PMID:25741868
- Dlg3: ISO from ClinVar PMID:25741868
- Smc3: ISO from ClinVar PMID:20301283
- Tbcd: ISO from ClinVar PMID:25741868; ISO from CTD PMID:27666370
- Slc1a4: ISO from ClinVar PMID:25741868
- Kcnb1 (potassium voltage-gated channel subfamily B member 1): ISO from ClinVar PMID:1881453
- Rnpc3 (RNA-binding region (RNP1, RRM) containing 3): ISO from ClinVar PMID:24480542
- Rad51: ISO from ClinVar PMID:25741868
- Polr3h: ISO from ClinVar PMID:25741868
- Smarcal1: ISO from ClinVar PMID:25741868
- Cog1: ISO from ClinVar PMID:25741868
- Tbx3: ISO from ClinVar PMID:25741868
- Ndufv1: ISO from ClinVar PMID:23631824
- Drp2: ISO from ClinVar PMID:28492532
- Cic: ISO from ClinVar PMID:25741868
- Kif5b: ISO from ClinVar PMID:25741868
- Odad3: ISO from ClinVar PMID:25192045
- Slc25a10: ISO from ClinVar PMID:25741868
- Mocs1: ISO from ClinVar PMID:25741868
- Mcoln1 (mucolipin TRP cation channel 1): ISO from ClinVar PMID:11030752
- Trip12: ISO from ClinVar PMID:25741868
- Afg3l2: ISO from ClinVar PMID:25741868
- Oca2: ISO from ClinVar PMID:12713581
- Selenon: ISO from ClinVar PMID:12192640
- Kmt2a: ISO from ClinVar PMID:22795537
- Plcb4: ISO from ClinVar PMID:25741868
- Cftr: ISO from ClinVar PMID:11280952
- Echdc1: ISO from ClinVar PMID:25741868
- Cnot3 (CCR4-NOT transcription complex, subunit 3): ISO from ClinVar PMID:25741868
- Gatad2b: ISO from ClinVar PMID:23033978
- Qars1 (glutaminyl-tRNA synthetase 1): ISO from ClinVar PMID:24656866
- Zmiz1: ISO from ClinVar PMID:25741868
- Otc: ISO from ClinVar PMID:25741868
- Fat4: ISO from ClinVar PMID:25741868
- Ahcy: ISO from ClinVar PMID:25741868
- Slc12a5: ISO from ClinVar PMID:25741868
- Mttp: ISO from ClinVar PMID:25741868
- Kif1a: ISO from ClinVar PMID:25209998; ISO from CTD PMID:30559488
- Tkfc: ISO from ClinVar PMID:25741868
- P2rx2: ISO from ClinVar PMID:25741868
- Ppp2r5d: ISO from ClinVar PMID:19344873
- Kdm5c: ISO from ClinVar PMID:15586325
- Fa2h: ISO from ClinVar PMID:15337768
- Prr12: ISO from ClinVar PMID:25741868
- Prkar1a: ISO from ClinVar PMID:21651393
- Glra1: ISO from ClinVar PMID:11389164
- Pdgfrb: ISO from ClinVar PMID:25741868
- Spop: ISO from ClinVar PMID:25741868
- Fbn1: ISO from ClinVar PMID:15161917
- Nipbl: ISO from ClinVar PMID:15146185
- Taf1 (TATA-box binding protein associated factor 1): ISO from ClinVar PMID:25741868
- Eftud2: ISO from ClinVar PMID:24999515
- Th: ISO from ClinVar PMID:20056467
- Dyrk1a: ISO from ClinVar PMID:17576681; ISO from ClinVar PMID:24088041
- Pah: ISO from ClinVar PMID:11486900
- Necap1: ISO from ClinVar PMID:25741868
- Mycn: ISO from ClinVar PMID:25741868
- Capn5: ISO from ClinVar PMID:28492532
- Klhl20: ISO from ClinVar PMID:25741868
- Otog (otogelin): ISO from ClinVar PMID:10655058
- Krit1: ISO from ClinVar PMID:25741868
- Gabrb1: ISO from ClinVar PMID:25741868
- Cdc42bpb: ISO from ClinVar PMID:25741868
- Mks1: ISO from ClinVar PMID:16415886
- Scn5a (sodium voltage-gated channel alpha subunit 5): ISO from ClinVar PMID:15840476
- Fdxr: ISO from ClinVar PMID:25741868
- Calm1: ISO from ClinVar PMID:25741868
- Ampd2: ISO from ClinVar PMID:25558065
- Ube3b: ISO from ClinVar PMID:25741868
- Unc45a: ISO from ClinVar PMID:25741868
- Kcnq2: ISO from ClinVar PMID:12742592; ISO from CTD PMID:20805988
- Cacna1b: ISO from ClinVar PMID:25741868
- Ftsj1: ISO from ClinVar PMID:25741868
- Csmd1: ISO from ClinVar PMID:25741868
- Bcorl1: ISO from ClinVar PMID:25741868
- Sacs: ISO from ClinVar PMID:18465152
- Syt1: ISO from ClinVar PMID:25741868
- Gnb2: ISO from ClinVar PMID:25741868
- Arhgap1: ISO from ClinVar PMID:25741868
- Cnksr2 (connector enhancer of kinase suppressor of Ras 2): ISO from ClinVar PMID:25223753
- Adcy5: ISO from ClinVar PMID:11310626
- Prss12: ISO from ClinVar PMID:25741868
- Ophn1 (oligophrenin 1): ISO from ClinVar PMID:25741868
- Atxn7l3: ISO from ClinVar PMID:25741868
- Eif2b5: ISO from ClinVar PMID:12707859
- Scn1a: ISO from ClinVar PMID:11940708
- Plekhg5: ISO from ClinVar PMID:25741868
- Dhtkd1: ISO from ClinVar PMID:25741868
- Il1rapl1: ISO from ClinVar PMID:25741868
- Dpys: ISO from ClinVar PMID:25741868
- Adgrg1: ISO from ClinVar PMID:15044805
- Bap1: ISO from ClinVar PMID:25741868
- Mthfr: ISO from ClinVar PMID:25741868
- Scn8a: ISO from ClinVar PMID:23708187
- Sqstm1: ISO from ClinVar PMID:25741868
- Letm1: ISO from ClinVar PMID:25741868
- Frrs1l: ISO from ClinVar PMID:23056405
- Gigyf1: ISO from ClinVar PMID:25741868
- Nars2: ISO from ClinVar PMID:25741868
- Kif14: ISO from ClinVar PMID:25741868
- Arid5b: ISO from ClinVar PMID:25741868
- Sik1: ISO from ClinVar PMID:25741868
- Ago2: ISO from ClinVar PMID:25741868
- Foxred1: ISO from ClinVar PMID:22200994
- Cdkl2: ISO from ClinVar PMID:25741868
- Magel2: ISO from ClinVar PMID:25473036
- Pax8: ISO from ClinVar PMID:25741868
- Hnrnpk: ISO from ClinVar PMID:25741868
- Top2b: ISO from ClinVar PMID:28492532
- Slc18a2: ISO from ClinVar PMID:25741868
- Rab5c: ISO from ClinVar PMID:25741868
- F2: ISO from ClinVar PMID:20301327
- Asxl3: ISO from ClinVar PMID:25131622
- Zeb2: ISO from ClinVar PMID:15121779
- Ocrl: ISO from ClinVar PMID:19390221
- Szt2: ISO from ClinVar PMID:25741868
- Pcgf2: ISO from ClinVar PMID:25533962
- Smarcc2: ISO from ClinVar PMID:25741868
- Lmna: ISO from ClinVar PMID:10080180
- Med13l: ISO from ClinVar PMID:25712080
- Snap25: ISO from ClinVar PMID:25741868
- Fars2: ISO from ClinVar PMID:25741868
- Tusc3: ISO from ClinVar PMID:25741868
- Pak1: ISO from ClinVar PMID:25741868
- Erf (Ets2 repressor factor): ISO from ClinVar PMID:25741868
- Dph2: ISO from ClinVar PMID:25741868
- Cog8: ISO from ClinVar PMID:25741868
- Hikeshi: ISO from ClinVar PMID:25741868
- Suclg1: ISO from ClinVar PMID:25741868
- Etfdh: ISO from ClinVar PMID:19758981
- Fbxl4: ISO from ClinVar PMID:23993193
- Gldc: ISO from ClinVar PMID:10873393
- Coq4: ISO from ClinVar PMID:25658047
- Pgap1: ISO from ClinVar PMID:25741868
- Csnk2b: ISO from ClinVar PMID:25741868
- Ahi1: ISO from ClinVar PMID:28492532
- Cwc27: ISO from ClinVar PMID:25741868
- Aldh18a1: ISO from ClinVar PMID:25741868
- Cnot9: ISO from ClinVar PMID:25741868
- Mast3: ISO from ClinVar PMID:25741868
- Nav2: ISO from ClinVar PMID:25741868
- Mmp2: ISO from ClinVar PMID:25741868
- Zic2: ISO from ClinVar PMID:11285244
- Puf60: ISO from ClinVar PMID:18059478
- Cul3: ISO from ClinVar PMID:25741868
- Actl6a: ISO from ClinVar PMID:25741868
- Gria3: ISO from ClinVar PMID:20716669
- Ppp1cb: ISO from ClinVar PMID:25741868
- P3h2: ISO from ClinVar PMID:24172257
- Cog6: ISO from ClinVar PMID:26260076
- Pex1: ISO from ClinVar PMID:25741868
- Dock8: ISO from CTD PMID:18060736
- Fgfr2: ISO from ClinVar PMID:11390973
- Tcf20: ISO from ClinVar PMID:25741868
- Chd2: ISO from ClinVar PMID:23708187
- Pex6: ISO from ClinVar PMID:15542397
- Chd4: ISO from ClinVar PMID:25741868; ISO from CTD PMID:30559488
- Cldn5: ISO from ClinVar PMID:25741868
- Dll1: ISO from ClinVar PMID:25741868
- Fuca1: ISO from ClinVar PMID:10094192
- Alg8: ISO from ClinVar PMID:25741868
- Cntn4: ISO from ClinVar; ISO from CTD PMID:15106122
- Hpd: ISO from ClinVar PMID:32581362
- Pigt: ISO from ClinVar PMID:24906948
- Lins1: ISO from ClinVar PMID:25741868
- Shank2: ISO from ClinVar PMID:25741868
- Mlc1: ISO from ClinVar PMID:25741868
- Macf1: ISO from ClinVar PMID:25741868
- Unc93b1: ISO from ClinVar PMID:38780621
- H1f4: ISO from ClinVar PMID:25741868
- Haao: ISO from ClinVar PMID:25741868
- Kmt5b: ISO from ClinVar PMID:25741868
- Scamp5: ISO from ClinVar PMID:25741868
- Rmnd1: ISO from ClinVar PMID:28492532
- Setd5: ISO from ClinVar PMID:24680889
- Col18a1: ISO from ClinVar PMID:28492532
- Cdh2: ISO from ClinVar PMID:25741868
- Adar: ISO from ClinVar PMID:19060901; ISO from ClinVar PMID:25741868
- Ski: ISO from ClinVar PMID:19114989
- Tubb2a: ISO from ClinVar PMID:25741868
- Slc33a1: ISO from CTD PMID:22243965
- Rsf1: ISO from ClinVar PMID:25741868
- Mitf: ISO from ClinVar PMID:25741868
- Cacna1s: ISO from ClinVar PMID:25741868
- Asah1: ISO from ClinVar PMID:25741868
- Nup107: ISO from ClinVar PMID:25558065
- Ankrd17: ISO from ClinVar PMID:25741868
- Rnu6atac: ISO from ClinVar PMID:25741868
- Mau2: ISO from ClinVar PMID:25741868
- Dlg4: ISO from ClinVar PMID:25741868
- Dhx36: ISO from ClinVar PMID:25741868
- Scn3a: ISO from ClinVar PMID:25741868
- Zmym2: ISO from ClinVar PMID:25741868
- Pmm2: ISO from ClinVar PMID:10527672
- Ltbp4: ISO from ClinVar PMID:19836010
- Opa1: ISO from ClinVar PMID:17722006
- Dsp: ISO from ClinVar PMID:25741868
- Sos1: ISO from ClinVar PMID:17143282
- Pigk: ISO from ClinVar PMID:25741868
- Gfer: ISO from ClinVar PMID:25741868
- Cep97: ISO from ClinVar PMID:26539891
- Kpna7 (karyopherin subunit alpha 7): ISO from ClinVar PMID:25741868
- Atp1a3: ISO from ClinVar PMID:14499619
- Fkrp: ISO from ClinVar PMID:25741868
- Msl3: ISO from ClinVar PMID:25741868; ISO from CTD PMID:30224647
- Ubr5: ISO from ClinVar PMID:25741868
- Gli3: ISO from ClinVar PMID:25741868
- Polg: ISO from ClinVar PMID:11431686; ISO from ClinVar PMID:11555352
- Ywhae: ISO from ClinVar PMID:25741868
- Chd8: ISO from ClinVar PMID:22495309
- Inpp5k: ISO from ClinVar PMID:25741868
- Rps6ka3: ISO from ClinVar PMID:11180593
- Steep1: ISO from ClinVar PMID:25741868
- Usp9x: ISO from ClinVar PMID:24607389
- Recql4: ISO from ClinVar PMID:12734318
- Clpb: ISO from ClinVar PMID:25741868
- Sox11: ISO from ClinVar PMID:25741868
- Pnkp: ISO from ClinVar; ISO from CTD PMID:20118933
- Gmppb: ISO from ClinVar PMID:25741868
- Cdkl5: ISO from ClinVar PMID:18414213
- Ctcf: ISO from ClinVar PMID:25741868
- Arid1b: ISO from ClinVar PMID:17576681
- Chd3: ISO from ClinVar PMID:22495309
- Iars2: ISO from ClinVar PMID:25741868
- Pkd1: ISO from ClinVar PMID:11967008
- Mecr: ISO from ClinVar PMID:17576681
- Ifih1: ISO from ClinVar PMID:24686847; ISO from ClinVar PMID:25741868
- Taok1 (TAO kinase 1): ISO from ClinVar PMID:25741868
- Cct3: ISO from ClinVar PMID:25741868
- Dpyd (dihydropyrimidine dehydrogenase): ISO from ClinVar PMID:10071185
- Rspry1: ISO from ClinVar PMID:25741868
- Cltc: ISO from ClinVar PMID:19344873
- Kcnq5: ISO from ClinVar PMID:25741868
- Dok7: ISO from ClinVar PMID:16917026
- Cpt2: ISO from ClinVar PMID:10090476
- Vars2: ISO from ClinVar PMID:12345
- Med27: ISO from ClinVar PMID:25741868
- Tbck: ISO from ClinVar PMID:16199547
- Rft1: ISO from ClinVar PMID:25741868
- Plxna1: ISO from ClinVar PMID:25741868
- Slc6a8: ISO from CTD PMID:11326334; ISO from ClinVar PMID:16199547
- Nbn: ISO from ClinVar PMID:25741868
- Iqsec2: ISO from ClinVar PMID:25741868
- Trit1: ISO from ClinVar PMID:25741868
- Cacna2d1: ISO from ClinVar PMID:25741868
- Aldh5a1 (aldehyde dehydrogenase 5 family, member A1): ISO from ClinVar PMID:17576681
- Ryr2 (ryanodine receptor 2): ISO from ClinVar PMID:25741868
- Eln: ISO from ClinVar PMID:10190538
- Wwc3: ISO from ClinVar PMID:25741868
- Nhej1: ISO from ClinVar PMID:25741868
- Ap4m1: ISO from ClinVar PMID:24700674
- Isca2: ISO from ClinVar PMID:25539947
- Grcc10: ISO from ClinVar PMID:21937992
- Kat6a: ISO from ClinVar PMID:17374998
- Cc2d2a: ISO from ClinVar PMID:16199547
- Irf2bpl: ISO from ClinVar PMID:25741868
- Gnptab: ISO from ClinVar PMID:25741868
- Mc4r: ISO from ClinVar PMID:10199800
- Ift38: ISO from ClinVar PMID:28492532
- Slc25a4: ISO from ClinVar PMID:25741868
- Pnpla6: ISO from ClinVar PMID:25033069
- Aars1: ISO from ClinVar PMID:25741868
- Map2k2: ISO from ClinVar PMID:17366577
- Kcnt1: ISO from CTD PMID:23086397; ISO from ClinVar PMID:25741868
- Ap4s1 (adaptor related protein complex 4 subunit sigma 1): ISO from ClinVar PMID:16199547
- mt-Atp6: ISO from ClinVar PMID:25741868
- Kmt2b: ISO from ClinVar PMID:25741868
- Csde1: ISO from ClinVar PMID:25741868
- Dcx: ISO from ClinVar PMID:10369164
- Zfhx3: ISO from ClinVar PMID:25741868
- Tmprss9: ISO from ClinVar PMID:25741868
- Dctn2: ISO from ClinVar PMID:25741868
- Atp8a2: ISO from ClinVar PMID:25741868
- Gabra1: ISO from ClinVar PMID:25741868
- Csf1r: ISO from ClinVar PMID:22197934
- Smarca2: ISO from ClinVar PMID:22366787
- Cited2: ISO from ClinVar PMID:25741868
- Pacs1: ISO from ClinVar PMID:25741868
- Phip: ISO from ClinVar PMID:25741868
- Ighmbp2: ISO from ClinVar PMID:25741868
- Cdk5rap2: ISO from ClinVar PMID:25741868
- Pex10: ISO from ClinVar PMID:25741868

Disease: Developmental Disabilities
Disorders in which there is a delay in development based on that expected for a given age level or stage of development. These impairments or disabilities originate before age 18, may be expected to continue indefinitely, and constitute a substantial impairment. Biological and nonbiological factors are involved in these disorders. (From American Psychiatric Glossary, 6th ed)
Identifier: DOID:9008086
Synonyms: Child Development Deviation; Child Development Deviations; Child Development Disorder; Child Development Disorders; Child Development Disorders, Specific; Developmental Delay
Parent terms: is a Neurodevelopmental Disorders
Child terms with annotated genes: AGAT deficiency (1); Ogden syndrome (1); succinic semialdehyde dehydrogenase deficiency (1); 3MC syndrome 3 (3); periventricular nodular heterotopia 7 (1); Arboleda-Tham syndrome (3); cerebellar hypoplasia (80); brachycephaly, trichomegaly, and developmental delay (1); developmental delay, hypotonia, and impaired language (1); early-onset epilepsy 2 (1); Zaki syndrome (1); diphthamide deficiency syndrome (4); cerebellar atrophy, developmental delay, and seizures (1); cerebellar atrophy with seizures and variable developmental delay (2); immunodeficiency, developmental delay, and hypohomocysteinemia (1); ICHAD syndrome (1); sideroblastic anemia with B-cell immunodeficiency, periodic fevers, and developmental delay (1); microcephaly, seizures, and developmental delay (2); Bainbridge-Ropers syndrome (1); cerebellofaciodental syndrome (1); AMED syndrome (1); congenital limbs-face contractures-hypotonia-developmental delay syndrome (2); osteosclerotic metaphyseal dysplasia (1); DeSanto-Shinawi syndrome (1); hypotonia, ataxia, and delayed development syndrome (1); complex cortical dysplasia with other brain malformations 15 (1); Siddiqi syndrome (1); Pierpont syndrome (1); hypermethioninemia due to adenosine kinase deficiency (1); Oliver-McFarlane syndrome (1); Cohen syndrome (2); Frank-Ter Haar syndrome (1); Bosch-Boonstra-Schaaf optic atrophy syndrome (1); congenital heart defects, dysmorphic facial features, and intellectual developmental disorder (1); spondylometaphyseal dysplasia Megarbane-Dagher-Melike type (1); KINSSHIP syndrome (1); DEVELOPMENTAL DELAY WITH DYSMORPHIC FACIES AND DENTAL ANOMALIES (1); DEVELOPMENTAL DELAY, IMPAIRED SPEECH, AND BEHAVIORAL ABNORMALITIES (2); Cleft Palate, Proliferative Retinopathy, and Developmental Delay (1); Nizon-Isidor Syndrome (1); Roifman-Chitayat Syndrome (2); DEVELOPMENTAL DELAY, INTELLECTUAL DISABILITY, OBESITY, AND DYSMORPHIC FEATURES (2); Turnpenny-Fry Syndrome (1); DEVELOPMENTAL DELAY, IMPAIRED GROWTH, DYSMORPHIC FACIES, AND AXONAL NEUROPATHY (2); Arthrogryposis, Cleft Palate, Craniosynostosis, and Impaired Intellectual Development (1); Osteoporosis, Childhood- or Juvenile-Onset, with Developmental Delay (1); TRIOKINASE AND FMN CYCLASE DEFICIENCY SYNDROME (1); Rajab Interstitial Lung Disease with Brain Calcifications (3); Pseudo-TORCH Syndrome (3); Developmental Delay with Hypotonia, Myopathy, and Brain Abnormalities (1); Lamb-Shaffer Syndrome (1); Microcephaly, Cataracts, Impaired Intellectual Development, and Dystonia with Abnormal Striatum (1); Growth Retardation, Developmental Delay, Coarse Facies, and Early Death (1); LEUKOENCEPHALOPATHY, DEVELOPMENTAL DELAY, AND EPISODIC NEUROLOGIC REGRESSION SYNDROME (1); Li-Campeau Syndrome (1); Glycosylphosphatidylinositol Biosynthesis Defect 25 (1); KOHLSCHUTTER-TONZ SYNDROME-LIKE (1); CEREBELLAR DYSFUNCTION, IMPAIRED INTELLECTUAL DEVELOPMENT, AND HYPOGONADOTROPIC HYPOGONADISM (1); Faundes-Banka Syndrome (1); DEVELOPMENTAL DELAY, HYPOTONIA, MUSCULOSKELETAL DEFECTS, AND BEHAVIORAL ABNORMALITIES (1)
